Organism: Homo sapiens
Source: Harmonizome dataset CTD Gene-Chemical Interactions
Set type: chemical
Association: gene-chemical associations by manual literature curation
Measurement: association by literature curation

Genes (96):
LDHA, AKT1, APP, TERT, CASP3, GUSB, CFTR, HMOX1, GFAP, CYP1A2, PARP1, LCK, DIABLO, SOD1, OGDH, ORM1, CAT, DDIT3, HBG2, MAPK9, MAPK1, ACAT1, FYN, CCL2, ABCB1,
MBP, PTGS2, EIF2A, TGFB1, TNF, ACHE, CASP8, TNFRSF10B, ICAM1, IL1B, PARK7, ALAS1, CASP9, PPARG, APOB, CTSD, CYP1A1, PGK1, NOS2, CRP, TGFA, CD36, SLC7A11, SNCA, IFNG,
HMGCR, RXRA, RELA, MYC, ATF2, CLDN2, CASP7, DCD, PCNA, CRABP2, IL10, BCL2, SOD2, BCL2L1, CANX, MAPK3, LCAT, CXCL8, IL1A, NFE2L2, NQO1, JUN, NFKB1, SELE, PDGFRB,
PLG, ESR1, BAX, NOS3, TP53, FN1, LYN, HP, APOA1, ALAD, AGT, VCAM1, IL6, NEFH, GSR, MAPK8, MAPK14, PSMC6, TH, LDHB, NFKBIA

Gene list: alpha-Tocopherol
Link: http://ctdbase.org/detail.go?type=chem&acc=D024502
